Organism: Danio rerio
Source: Gene Ontology annotations
Aspect: molecular function
Evidence codes: IBA biological aspect of ancestor

Genes annotated directly (1):
- hacl2 (2-hydroxyacyl-CoA lyase 2): enables, IBA

GO term: acetolactate synthase activity
Catalysis of the reaction: H+ + 2 pyruvate = (2S)-2-acetolactate + CO2. Can also convert 2-oxobutanoate and pyruvate to (S)-2-ethyl-2-hydroxy-3-oxobutanoate.
Identifier: GO:0003984
Parent terms: is a transketolase or transaldolase activity
